# TG(18:3(6Z,9Z,12Z)/20:5(5Z,8Z,11Z,14Z,17Z)/22:5(4Z,7Z,10Z,13Z,16Z))

Organism: Homo sapiens
Source: Harmonizome dataset HMDB Metabolites of Enzymes
Set type: metabolite
Association: protein-metabolite associations by manual literature curation
Measurement: association by literature curation

Genes (34):
- APOA1 (apolipoprotein A1)
- APOA4 (apolipoprotein A4)
- APOA5 (apolipoprotein A5)
- APOB (apolipoprotein B)
- APOC3 (apolipoprotein C3)
- APOE (apolipoprotein E)
- CD36 (CD36 molecule (CD36 blood group))
- CEL (carboxyl ester lipase)
- CES1 (carboxylesterase 1)
- CETP (cholesteryl ester transfer protein)
- CPT1A (carnitine palmitoyltransferase 1A)
- CPT1B (carnitine palmitoyltransferase 1B)
- CPT2 (carnitine palmitoyltransferase 2)
- DGAT1 (diacylglycerol O-acyltransferase 1)
- DGAT2 (diacylglycerol O-acyltransferase 2)
- LIPA (lipase A, lysosomal acid type)
- LIPC (lipase C, hepatic type)
- LIPE (lipase E, hormone sensitive type)
- LIPF (lipase F, gastric type)
- LIPG (lipase G, endothelial type)
- LPL (lipoprotein lipase)
- MGLL (monoglyceride lipase)
- MOGAT1 (monoacylglycerol O-acyltransferase 1)
- MOGAT2 (monoacylglycerol O-acyltransferase 2)
- MOGAT3 (monoacylglycerol O-acyltransferase 3)
- MTTP (microsomal triglyceride transfer protein)
- P4HB (prolyl 4-hydroxylase subunit beta)
- PLB1 (phospholipase B1)
- PNLIP (pancreatic lipase)
- PNLIPRP1 (pancreatic lipase related protein 1)
- PNLIPRP2 (pancreatic lipase related protein 2 (gene/pseudogene))
- PNPLA3 (patatin like domain 3, 1-acylglycerol-3-phosphate O-acyltransferase)
- PNPLA4 (patatin like domain 4, phospholipase and triacylglycerol lipase)
- SLC27A1 (solute carrier family 27 member 1)

Link: http://www.hmdb.ca/metabolites/HMDB53215
